Organism: Homo sapiens
Source: miEAA, miRTarBase mature

microRNAs (117):
- hsa-let-7a-3p
- hsa-let-7b-3p
- hsa-let-7f-1-3p
- hsa-let-7f-2-3p
- hsa-miR-101-3p
- hsa-miR-106a-5p
- hsa-miR-106b-5p
- hsa-miR-10a-5p
- hsa-miR-10b-5p
- hsa-miR-1179
- hsa-miR-1185-1-3p
- hsa-miR-1185-2-3p
- hsa-miR-1246
- hsa-miR-1250-3p
- hsa-miR-127-5p
- hsa-miR-1277-3p
- hsa-miR-1277-5p
- hsa-miR-129-5p
- hsa-miR-1290
- hsa-miR-137-3p
- hsa-miR-144-3p
- hsa-miR-1468-3p
- hsa-miR-153-5p
- hsa-miR-154-3p
- hsa-miR-155-5p
- hsa-miR-17-5p
- hsa-miR-186-5p
- hsa-miR-18a-5p
- hsa-miR-18b-5p
- hsa-miR-190a-3p
- hsa-miR-19a-3p
- hsa-miR-19b-3p
- hsa-miR-2054
- hsa-miR-20a-5p
- hsa-miR-20b-5p
- hsa-miR-2113
- hsa-miR-218-5p
- hsa-miR-300
- hsa-miR-3133
- hsa-miR-3167
- hsa-miR-3171
- hsa-miR-32-3p
- hsa-miR-335-5p
- hsa-miR-33b-3p
- hsa-miR-33b-5p
- hsa-miR-3611
- hsa-miR-3613-5p
- hsa-miR-3622a-3p
- hsa-miR-3622b-3p
- hsa-miR-3646
- hsa-miR-3662
- hsa-miR-3667-3p
- hsa-miR-374a-5p
- hsa-miR-374b-5p
- hsa-miR-377-3p
- hsa-miR-381-3p
- hsa-miR-3924
- hsa-miR-4453
- hsa-miR-449c-3p
- hsa-miR-4536-5p
- hsa-miR-4538
- hsa-miR-4635
- hsa-miR-4641
- hsa-miR-4643
- hsa-miR-466
- hsa-miR-4666a-3p
- hsa-miR-4668-5p
- hsa-miR-4690-3p
- hsa-miR-4698
- hsa-miR-4725-5p
- hsa-miR-4735-3p
- hsa-miR-4750-3p
- hsa-miR-4775
- hsa-miR-4781-3p
- hsa-miR-4786-3p
- hsa-miR-4789-3p
- hsa-miR-483-3p
- hsa-miR-485-3p
- hsa-miR-487a-3p
- hsa-miR-5010-3p
- hsa-miR-5011-5p
- hsa-miR-504-5p
- hsa-miR-506-5p
- hsa-miR-515-3p
- hsa-miR-519d-3p
- hsa-miR-519e-3p
- hsa-miR-526b-3p
- hsa-miR-539-3p
- hsa-miR-548aj-5p
- hsa-miR-548aw
- hsa-miR-548f-5p
- hsa-miR-548g-5p
- hsa-miR-548x-5p
- hsa-miR-5580-3p
- hsa-miR-5685
- hsa-miR-603
- hsa-miR-621
- hsa-miR-622
- hsa-miR-656-3p
- hsa-miR-670-3p
- hsa-miR-6734-3p
- hsa-miR-6740-3p
- hsa-miR-6765-3p
- hsa-miR-6870-3p
- hsa-miR-7109-3p
- hsa-miR-758-3p
- hsa-miR-7843-3p
- hsa-miR-7848-3p
- hsa-miR-8076
- hsa-miR-8086
- hsa-miR-8485
- hsa-miR-873-5p
- hsa-miR-876-5p
- hsa-miR-92a-3p
- hsa-miR-93-5p
- hsa-miR-942-5p
- hsa-miR-98-3p

microRNA set: RORA
